# nonhomologous end joining complex

Organism: Danio rerio
Source: Gene Ontology annotations
Aspect: cellular component
Evidence codes: IBA biological aspect of ancestor; ISS sequence or structural similarity

A protein complex that plays a role in DNA double-strand break repair via nonhomologous end joining. Such complexes typically contain a specialized DNA ligase (e.g. Lig4 in eukaryotes) and one or more proteins that bind to DNA ends.

Genes annotated directly (2):
- dclre1c (DNA cross-link repair 1C, PSO2 homolog (S. cerevisiae)): part of, ISS; IBA
- nhej1 (nonhomologous end-joining factor 1): part of, ISS

Further genes annotated to more specific terms (1):
- xrcc4 (X-ray repair complementing 4)

Identifier: GO:0070419
Synonyms: NHEJ complex; non-homologous end joining complex
Parent terms: is a intracellular protein-containing complex; is a DNA repair complex
Child terms with annotated genes: DNA-dependent protein kinase-DNA ligase 4 complex (1); DNA ligase IV complex (2)
